Pathway: altered insulin secretion pathway
Species: Rattus norvegicus
Database: Rat Genome Database Pathway Ontology annotations
Description: An insulin secretion pathway that deviates from what its normal course should be. Altered insulin secretion has been associated with type 2 diabetes mellitus. Multiple defects are thought to underle malfunctions of insulin secretion; the exact molecular mechanisms are only partially understood.
Identifier: PW:0000677
Parent terms: is a altered glucose homeostasis pathway; is a insulin secretion pathway
Evidence codes: ISO sequence orthology

Genes annotated directly (2):
- Abcc8 (ATP binding cassette subfamily C member 8): ISO PMID:17259403
- Kcnj11 (potassium inwardly-rectifying channel, subfamily J, member 11): ISO PMID:15565284; ISO PMID:17259403
